Organism: Macaca mulatta
Source: Gene Ontology annotations
Aspect: molecular function
Evidence codes: IBA biological aspect of ancestor; IEA electronic annotation

Genes annotated directly (1):
- COASY (Coenzyme A synthase): enables, IBA; IEA

GO term: pantetheine-phosphate adenylyltransferase activity
Catalysis of the reaction: ATP + pantetheine 4'-phosphate = 3'-dephospho-CoA + diphosphate.
Identifier: GO:0004595
Synonyms: ATP:pantetheine-phosphate adenylyltransferase activity; phosphopantetheine adenylyltransferase activity
Parent terms: is a adenylyltransferase activity
